Phenotype: chemical compound excretion: increased (threonine)
Species: Saccharomyces cerevisiae S288C
Database: Saccharomyces Genome Database phenotype annotations
Parent terms: is a chemical compound excretion: increased

Genes whose perturbation gives this phenotype (2):
- AQR1 (Aqr1p): overexpression, classical genetics PMID:15590823
- HOM3 (aspartate kinase): activation, classical genetics PMID:9872767
